Organism: Homo sapiens
Source: Harmonizome dataset CTD Gene-Disease Associations
Set type: disease
Association: gene-disease associations by manual literature curation
Measurement: association by literature curation

Genes (129):
NCAM1 IGFBP6 IFI6 TFRC CD69 CD68 PAEP TGFBR1 PRLR TGFB1 TGFBI TNFSF13 TNFSF10 FST FN1 CHIA MMP15 MMP11 MMP12 MMP19 CD226 RBP4 TRAF1 FGF7 SPAG5
LGALS3 MMP26 FETUB IL5RA CRISP3 PGF ARNT ACE2 IL16 CSF3 COL13A1 LAMA4 DHFR CEACAM1 CEACAM5 CEACAM6 CXCL10 IL9 IL6 CD163 CD164 DIAPH2-AS1 MAPRE3 AGTR1 CD7
COL4A6 HABP2 PCDHA3 COL1A1 COL6A3 GLS IFNA10 CD8A MGP IGF1 SST CYP24A1 COL1A2 COL6A1 KLK10 ALPG IL1B IL11 CSRNP3 EMP1 IGF2 MUC4 MAP2 IL24 SERPINB3
SERPINB4 LGALS14 FLRT3 IFI35 PTHLH COL9A2 ITGB4 ITGB6 LIF HSD17B1 SDF2L1 CD84 ECM1 IL12B ECM2 MMP7 ACKR4 TIMP3 TIMP2 MGAT2 COL5A2 COL5A1 CD82 APOE IGFBP1
IGFBP3 CYP1A1 PTGIS JAK2 IFI44 INHA TNR IL20RA CCL2 SERPINE1 PLAUR THRA NR1I2 NFKB1 CYP3A4 CAT DHRS3 BAX VEGFA NR1I3 AR MAOA ABCB1 CYP11A1 NFE2L2
PGR MMP9 CYP19A1 STAR

Gene list: Abortion, Spontaneous
Link: http://ctdbase.org/detail.go?type=disease&acc=MESH:D000022
